Organism: Mus musculus
Source: TransmiR v3, ChIP-seq

Level 1: binding at a predicted promoter (2):
mmu-mir-101c, mmu-mir-6236

Transcription factor: Hells (helicase, lymphoid specific)
